Decreased Liver Weight (MP:0003402)
Mus musculus, Enrichr library KOMP2 Mouse Phenotypes 2022

Set type: genes associated with a phenotype
Resource: https://www.mousephenotype.org/

Genes (12):
- Fbxl3 (F-box and leucine-rich repeat protein 3)
- Duox2 (dual oxidase 2)
- Tfap4 (transcription factor AP4)
- Notch3 (notch 3)
- Epha3 (Eph receptor A3)
- Acsl5 (acyl-CoA synthetase long-chain family member 5)
- Tmem248 (transmembrane protein 248)
- Popdc1 (popeye domain cAMP effector 1)
- Arhgef15 (Rho guanine nucleotide exchange factor 15)
- Arb2a (ARB2 cotranscriptional regulator A)
- Kiss1r (KISS1 receptor)
- Ssbp2 (single-stranded DNA binding protein 2)
